Organism: Mus musculus
Source: TFLink, small- and large-scale evidence

Targets (8):
- Flt4 (FMS-like tyrosine kinase 4)
- Fgf8 (fibroblast growth factor 8)
- Ywhae (tyrosine 3-monooxygenase/tryptophan 5-monooxygenase activation protein, epsilon polypeptide)
- Fgf10 (fibroblast growth factor 10)
- Pitx2 (paired-like homeodomain transcription factor 2)
- C1qbp (complement component 1, q subcomponent binding protein)
- Mef2c (myocyte enhancer factor 2C)
- Ripply3 (ripply transcriptional repressor 3)

Transcription factor: Tbx1 (T-box 1)
